Organism: Arabidopsis thaliana
Source: Gene Ontology annotations
Aspect: biological process
Evidence codes: IMP mutant phenotype; TAS traceable author statement

Genes annotated directly (5):
- PEN3: involved in, IMP PMID:20088904
- AT1G56060 (cysteine-rich/transmembrane domain protein B): involved in, IMP PMID:29272523; IMP PMID:30701352
- NAKR1 (Heavy metal transport/detoxification superfamily protein): acts upstream of or within, IMP PMID:21193571
- emb1579 (ATP/GTP-binding protein family): acts upstream of or within, IMP PMID:24009530
- SKD1 (AAA-type ATPase family protein): involved in, TAS PMID:23580756

Further genes annotated to more specific terms (3):
AT1G78310, GLUR2, TIL

GO term: sodium ion homeostasis
Any process involved in the maintenance of an internal steady state of sodium ions within an organism or cell.
Identifier: GO:0055078
Parent terms: is a monoatomic cation homeostasis; is a inorganic ion homeostasis
Child terms with annotated genes: intracellular sodium ion homeostasis (3)
